Organism: Rattus norvegicus
Source: miEAA, miRWalk GO mature

microRNAs (1):
rno-miR-122-5p

microRNA set: GO0006754 atp biosynthetic process
